Organism: Rattus norvegicus
Source: Rat Genome Database disease ontology annotations
Evidence codes: ISO sequence orthology

Genes annotated directly (18):
- Il13 (interleukin 13): ISO PMID:20543112
- Cacna1a (calcium voltage-gated channel subunit alpha1 A): ISO from ClinVar PMID:26467025
- Hcfc1 (host cell factor C1): ISO from ClinVar PMID:28492532
- Slc7a5 (solute carrier family 7 member 5): ISO PMID:28370814
- Slc12a2 (solute carrier family 12 member 2): ISO from ClinVar PMID:25741868
- Braf (B-Raf proto-oncogene, serine/threonine kinase): ISO from ClinVar PMID:17551924
- Tnf (tumor necrosis factor): susceptibility, ISO PMID:20811626
- Aire (autoimmune regulator): ISO from ClinVar PMID:25741868
- Sod2 (superoxide dismutase 2): ISO from CTD PMID:11121210
- Mtor (mechanistic target of rapamycin kinase): ISO from ClinVar
- Chd8 (chromodomain helicase DNA binding protein 8): ISO from ClinVar PMID:25741868
- Bmp4 (bone morphogenetic protein 4): ISO PMID:17570215
- Trpv1 (transient receptor potential cation channel, subfamily V, member 1): ISO from CTD PMID:16091555
- Mipep (mitochondrial intermediate peptidase): ISO from ClinVar PMID:25741868
- Atrx (ATRX, chromatin remodeler): ISO from ClinVar PMID:18409179
- Obsl1 (obscurin like cytoskeletal adaptor 1): ISO from ClinVar PMID:25741868
- Ptgs2 (prostaglandin-endoperoxide synthase 2): ISO PMID:20811626
- Il4r (interleukin 4 receptor): susceptibility, ISO PMID:20811626

Further genes annotated to more specific terms (25):
F11r, Cd40lg, Abcg5, Egfr, Ccl26, Ang, Tgfb1, Cldn4, Mir223, Ankrd27, Ankrd11, Tjp1, Psmb9, Pecam1, Il5, Tslp, Cldn3, Ccl5, Zmynd11, Ptges, Vdr, Cyp2c6, Ccr3, Mir29a, Ptger2

Disease: esophagitis
INFLAMMATION, acute or chronic, of the ESOPHAGUS caused by BACTERIA, chemicals, or TRAUMA.
Identifier: DOID:11963
Synonyms: acute esophagitis
Parent terms: is a esophageal disease
Child terms with annotated genes: eosinophilic esophagitis (13); peptic esophagitis (16)
